# Epidermolysis bullosa simplex due to exophilin 5 deficiency

Organism: Homo sapiens
Source: Orphanet rare diseases and associated genes

A rare, inherited, epidermolysis bullosa simplex characterized by mild, generalized trauma-induced scale crusts and intermittent blistering, sometimes combined with erosions, recovering with slight scarring and post-inflammatory hyperpigmentation. Clinical symptoms improve with age.

Associated genes (1):
- EXPH5 (exophilin 5): disease-causing germline mutation(s), PMID:23176819

Identifier: ORPHA:412189
Parent terms: is a Epidermolysis bullosa simplex without extracutaneous involvement
